Organism: Homo sapiens
Source: TransmiR v3, ChIP-seq

Level 1: binding at a predicted promoter (151):
hsa-let-7a-1, hsa-let-7d, hsa-let-7e, hsa-let-7f-1, hsa-let-7f-2, hsa-mir-101-1, hsa-mir-10392, hsa-mir-10394, hsa-mir-10395, hsa-mir-10396b, hsa-mir-10397, hsa-mir-10398, hsa-mir-103a-1, hsa-mir-10400, hsa-mir-10401, hsa-mir-10523, hsa-mir-10525, hsa-mir-106b, hsa-mir-10a, hsa-mir-12128, hsa-mir-12135, hsa-mir-12136, hsa-mir-1255a, hsa-mir-125a, hsa-mir-1286,
hsa-mir-1288, hsa-mir-1301, hsa-mir-130a, hsa-mir-139, hsa-mir-142, hsa-mir-1470, hsa-mir-153-1, hsa-mir-1538, hsa-mir-181c, hsa-mir-181d, hsa-mir-1910, hsa-mir-1915, hsa-mir-196a-1, hsa-mir-1976, hsa-mir-2052, hsa-mir-210, hsa-mir-219a-1, hsa-mir-22, hsa-mir-23a, hsa-mir-24-2, hsa-mir-25, hsa-mir-26a-1, hsa-mir-26b, hsa-mir-27a, hsa-mir-2861,
hsa-mir-30b, hsa-mir-30d, hsa-mir-3132, hsa-mir-3139, hsa-mir-3155a, hsa-mir-3184, hsa-mir-3188, hsa-mir-3190, hsa-mir-3193, hsa-mir-3197, hsa-mir-3198-1, hsa-mir-3198-2, hsa-mir-33b, hsa-mir-3648-1, hsa-mir-3651, hsa-mir-3652, hsa-mir-3661, hsa-mir-3671, hsa-mir-3680-2, hsa-mir-3908, hsa-mir-3912, hsa-mir-3913-1, hsa-mir-3913-2, hsa-mir-3960, hsa-mir-4425,
hsa-mir-4442, hsa-mir-4489, hsa-mir-4492, hsa-mir-4496, hsa-mir-4511, hsa-mir-4519, hsa-mir-4530, hsa-mir-4642, hsa-mir-4645, hsa-mir-4647, hsa-mir-4664, hsa-mir-4665, hsa-mir-4672, hsa-mir-4674, hsa-mir-4677, hsa-mir-4687, hsa-mir-4736, hsa-mir-4738, hsa-mir-4740, hsa-mir-4746, hsa-mir-4747, hsa-mir-4754, hsa-mir-4793, hsa-mir-4802, hsa-mir-4804,
hsa-mir-5088, hsa-mir-5581, hsa-mir-568, hsa-mir-5684, hsa-mir-5690, hsa-mir-5693, hsa-mir-570, hsa-mir-5787, hsa-mir-606, hsa-mir-6089-1, hsa-mir-612, hsa-mir-6129, hsa-mir-629, hsa-mir-6516, hsa-mir-6529, hsa-mir-661, hsa-mir-6719, hsa-mir-6724-1, hsa-mir-6724-3, hsa-mir-6724-4, hsa-mir-6728, hsa-mir-6730, hsa-mir-6731, hsa-mir-6736, hsa-mir-6741,
hsa-mir-6764, hsa-mir-6777, hsa-mir-6782, hsa-mir-6790, hsa-mir-6797, hsa-mir-6799, hsa-mir-6806, hsa-mir-6810, hsa-mir-6823, hsa-mir-6835, hsa-mir-6846, hsa-mir-6853, hsa-mir-6878, hsa-mir-6885, hsa-mir-7-3, hsa-mir-7844, hsa-mir-8066, hsa-mir-8075, hsa-mir-8084, hsa-mir-8089, hsa-mir-922, hsa-mir-92b, hsa-mir-93, hsa-mir-98, hsa-mir-9898,
hsa-mir-99b

Level 2: binding at a promoter supported by high-throughput data (172):
hsa-let-7i, hsa-mir-103a-2, hsa-mir-107, hsa-mir-1180, hsa-mir-1183, hsa-mir-1229, hsa-mir-1236, hsa-mir-1244-1, hsa-mir-1254-1, hsa-mir-1255b-2, hsa-mir-1273c, hsa-mir-1278, hsa-mir-128-1, hsa-mir-1281, hsa-mir-1285-1, hsa-mir-1303, hsa-mir-1306, hsa-mir-135b, hsa-mir-1469, hsa-mir-149, hsa-mir-15a, hsa-mir-15b, hsa-mir-16-1, hsa-mir-16-2, hsa-mir-182,
hsa-mir-183, hsa-mir-1914, hsa-mir-193b, hsa-mir-195, hsa-mir-223, hsa-mir-26a-2, hsa-mir-3064, hsa-mir-30c-1, hsa-mir-30e, hsa-mir-3115, hsa-mir-3121, hsa-mir-3128, hsa-mir-3135a, hsa-mir-3138, hsa-mir-3150a, hsa-mir-3181, hsa-mir-32, hsa-mir-326, hsa-mir-340, hsa-mir-34b, hsa-mir-34c, hsa-mir-3607, hsa-mir-3610, hsa-mir-3613, hsa-mir-3618,
hsa-mir-3658, hsa-mir-365a, hsa-mir-3662, hsa-mir-3667, hsa-mir-3684, hsa-mir-3917, hsa-mir-423, hsa-mir-424, hsa-mir-4263, hsa-mir-4434, hsa-mir-4438, hsa-mir-4444-1, hsa-mir-4459, hsa-mir-4485, hsa-mir-4498, hsa-mir-450a-1, hsa-mir-450a-2, hsa-mir-450b, hsa-mir-4523, hsa-mir-4639, hsa-mir-4640, hsa-mir-4657, hsa-mir-4658, hsa-mir-4669, hsa-mir-4673,
hsa-mir-4714, hsa-mir-4721, hsa-mir-4727, hsa-mir-4745, hsa-mir-4753, hsa-mir-4761, hsa-mir-4769, hsa-mir-4774, hsa-mir-4782, hsa-mir-4784, hsa-mir-4796, hsa-mir-4797, hsa-mir-486-1, hsa-mir-497, hsa-mir-4999, hsa-mir-499a, hsa-mir-5000, hsa-mir-5001, hsa-mir-503, hsa-mir-5047, hsa-mir-505, hsa-mir-5096, hsa-mir-542, hsa-mir-548a-3, hsa-mir-548ac,
hsa-mir-548al, hsa-mir-548aw, hsa-mir-548d-1, hsa-mir-548e, hsa-mir-548k, hsa-mir-555, hsa-mir-558, hsa-mir-5585, hsa-mir-569, hsa-mir-5706, hsa-mir-581, hsa-mir-586, hsa-mir-591, hsa-mir-601, hsa-mir-607, hsa-mir-6079, hsa-mir-6132, hsa-mir-616, hsa-mir-619, hsa-mir-620, hsa-mir-623, hsa-mir-626, hsa-mir-641, hsa-mir-647, hsa-mir-648,
hsa-mir-6501, hsa-mir-6504, hsa-mir-6505, hsa-mir-6508, hsa-mir-664a, hsa-mir-664b, hsa-mir-6733, hsa-mir-6734, hsa-mir-6737, hsa-mir-6742, hsa-mir-6747, hsa-mir-6751, hsa-mir-6759, hsa-mir-6771, hsa-mir-6779, hsa-mir-6783, hsa-mir-6785, hsa-mir-6802, hsa-mir-6803, hsa-mir-6804, hsa-mir-6807, hsa-mir-6813, hsa-mir-6816, hsa-mir-6818, hsa-mir-6819,
hsa-mir-6829, hsa-mir-6831, hsa-mir-6832, hsa-mir-6839, hsa-mir-6866, hsa-mir-6874, hsa-mir-6875, hsa-mir-6881, hsa-mir-6892, hsa-mir-6894, hsa-mir-6895, hsa-mir-7-1, hsa-mir-7107, hsa-mir-7150, hsa-mir-761, hsa-mir-765, hsa-mir-7705, hsa-mir-7854, hsa-mir-8063, hsa-mir-8072, hsa-mir-921, hsa-mir-96

Transcription factor: ZNF148 (zinc finger protein 148)
